# ESM1

Organism: Homo sapiens
Source: miEAA, miRTarBase mature

microRNAs (7):
- hsa-miR-1224-3p
- hsa-miR-532-3p
- hsa-miR-1260a
- hsa-miR-942-5p
- hsa-miR-6887-3p
- hsa-miR-4640-3p
- hsa-miR-1260b
